Relations of Homo sapiens CACNA1B in MSigDB transcription factor motif sets, through Pathway Commons

CACNA1B has its expression controlled by AHR; EGR1; EGR2; EGR3; NRF1; SP1; SRF.